Organism: Homo sapiens
Source: Human Phenotype Ontology gene annotations

Genes with this phenotype in their diseases (1):
- SERPINA1 (serpin family A member 1): alpha 1-antitrypsin deficiency (OMIM:613490, 1/1)

Phenotype: Increased sputum production
An increase in the amount of airway mucus. This feature may be characterized by frequent or excessive throat clearing (exhalation through tightly constricted laryngopharyngeal tissues accompanied by vibration of the palatoglossal arch and the vocal folds serving to clear mucus from the airway).
Identifier: HP:0033709
Synonyms: Increased phlegm
Parent terms: is a Abnormal sputum
